Organism: Homo sapiens
Source: Harmonizome dataset GeneRIF Biological Term Annotations
Set type: biological term
Association: gene-biological term associations from literature-supported statements describing functions of genes
Measurement: association by literature curation

Genes (37):
- ANXA2 (annexin A2)
- CD33 (CD33 molecule)
- ABCC4 (ATP binding cassette subfamily C member 4 (PEL blood group))
- BLK (BLK proto-oncogene, Src family tyrosine kinase)
- EPHA2 (EPH receptor A2)
- SYK (spleen associated tyrosine kinase)
- ABL1 (ABL proto-oncogene 1, non-receptor tyrosine kinase)
- LYN (LYN proto-oncogene, Src family tyrosine kinase)
- PLCG2 (phospholipase C gamma 2)
- MAD2L1 (mitotic arrest deficient 2 like 1)
- SIGLEC9 (sialic acid binding Ig like lectin 9)
- BRAF (B-Raf proto-oncogene, serine/threonine kinase)
- MAP2K6 (mitogen-activated protein kinase kinase 6)
- HCK (HCK proto-oncogene, Src family tyrosine kinase)
- SLC22A1 (solute carrier family 22 member 1)
- BCR (BCR activator of RhoGEF and GTPase)
- MAPK1 (mitogen-activated protein kinase 1)
- CXCR4 (C-X-C motif chemokine receptor 4)
- RAF1 (Raf-1 proto-oncogene, serine/threonine kinase)
- IGFBP2 (insulin like growth factor binding protein 2)
- STAT3 (signal transducer and activator of transcription 3)
- CDKN1B (cyclin dependent kinase inhibitor 1B)
- ABCG2 (ATP binding cassette subfamily G member 2 (JR blood group))
- MAPKAPK2 (MAPK activated protein kinase 2)
- TP53 (tumor protein p53)
- ALDH1A1 (aldehyde dehydrogenase 1 family member A1)
- MAP2K3 (mitogen-activated protein kinase kinase 3)
- BTK (Bruton tyrosine kinase)
- CXCL12 (C-X-C motif chemokine ligand 12)
- GSK3B (glycogen synthase kinase 3 beta)
- RPS6KA5 (ribosomal protein S6 kinase A5)
- ABCB1 (ATP binding cassette subfamily B member 1)
- HHEX (hematopoietically expressed homeobox)
- LOX (lysyl oxidase)
- SRC (SRC proto-oncogene, non-receptor tyrosine kinase)
- FGR (FGR proto-oncogene, Src family tyrosine kinase)
- KIT (KIT proto-oncogene, receptor tyrosine kinase)

Gene list: dasatinib
